Organism: Bos taurus
Source: Gene Ontology annotations
Aspect: molecular function
Evidence codes: IBA biological aspect of ancestor; IEA electronic annotation; ISS sequence or structural similarity

Genes annotated directly (5):
- CNNM4 (cyclin and CBS domain divalent metal cation transport mediator 4): enables, IBA; IEA
- SLC4A7 (solute carrier family 4 member 7): enables, IEA
- SCNN1B (sodium channel epithelial 1 subunit beta): contributes to, IEA
- SLC4A8 (solute carrier family 4 member 8): enables, IEA
- SCNN1A (sodium channel epithelial 1 subunit alpha): contributes to, ISS; IEA

Further genes annotated to more specific terms (127):
SLC6A5, SLC4A10, SLC6A13, SCN10A, SLC24A1, E1BHC0, SLC4A5, SLC6A11, SLC10A2, SLC13A5, SLC8A2, SLC12A1, LOC518911, HCN1, KCNK3, SLC9A7, SCN2B, SLC24A5, ASIC3, SLC20A2, SPNS1, SLC4A9, SLC6A20, SLC9A3, SLC5A1,
SLC6A15, ATP1A1, PKD2, CHP1, SCN11A, SLC23A2, HCN3, SLC6A9, SCN3B, TRPM5, SLC6A1, MCOLN1, SLC9A6, NALCN, SLC24A3, GRIK5, SCN7A, SLC5A11, SLC1A3, LOC540841, SLC13A1, ASIC2, SCN5A, HCN4, SLC34A1,
GRIK3, SLC6A2, SLC13A4, SLC9A5, SLC6A17, SLC1A7, SLC9A2, SLC34A3, SLC1A1, ATP1A2, SLC28A3, SLC9A1, ASIC4, TPCN1, SLC5A6, SLC5A12, SLC13A3, SLC4A4, SLC28A2, SLC18A2, SCNN1G, SLC13A2, SLC9A4, SLC24A2, SCN2A,
SLC41A1, MFSD2A, SLC6A12, SCN9A, SLC9C1, TPCN2, SLC17A6, A0AAA9TVX6, KCNK9, SLC38A2, TMEM43, SLC20A1, SLC5A5, SLC8A3, SLC5A9, SLC38A7, LOC515755, SCN4B, SCN4A, SLC29A1, SLC6A3, SLC12A3, SLC6A6, ATP1A4, SLC38A5,
SLC4A11, KCNK1, SCNN1D, HCN2, SCN1A, SLC9A9, SLC8A1, GRIK4, PKD2L1, SLC6A4, SLC34A2, GRIN1, SLC5A10, SLC10A6, SLC24A4, SLC12A2, SLC17A7, SLC9A8, ATP1A3, SLC6A8, ASIC5, ASIC1, SCN8A, SLC5A3, SLC9B2,
SLC10A3, SLC17A2

GO term: sodium ion transmembrane transporter activity
Enables the transfer of sodium ions (Na+) from one side of a membrane to the other.
Identifier: GO:0015081
Synonyms: sodium transporter activity
Parent terms: is a metal ion transmembrane transporter activity
Child terms with annotated genes: sodium channel activity (41); calcium:sodium antiporter activity (8); P-type sodium transporter activity (4); solute:sodium symporter activity (62); sodium:proton antiporter activity (15); magnesium:sodium antiporter activity (1); sodium,bicarbonate:chloride antiporter activity (3)
